# GO0016151 nickel cation binding

Organism: Homo sapiens
Source: miEAA, miRWalk GO mature

microRNAs (15):
- hsa-miR-122-5p
- hsa-let-7d-5p
- hsa-miR-331-3p
- hsa-miR-423-3p
- hsa-miR-484
- hsa-miR-1-3p
- hsa-miR-374b-5p
- hsa-miR-26b-5p
- hsa-miR-143-3p
- hsa-miR-217-5p
- hsa-miR-16-5p
- hsa-miR-335-5p
- hsa-miR-625-5p
- hsa-miR-24-3p
- hsa-miR-218-5p
